Thermotoga sp. RQ2: curated Gene Ontology annotations
Source: UniProt-GOA
Evidence codes: ISS sequence or structural similarity

glutamate synthase (NADPH) activity (molecular function, GO:0004355)
- gltB (Archaeal-type glutamate synthase [NADPH]): enables, ISS

encapsulin nanocompartment (cellular component, GO:0140737)
- enc (Type 1 encapsulin shell protein): located in, ISS

extracellular region (cellular component, GO:0005576)
- pelA (Pectate trisaccharide-lyase): located in, ISS
